hydroxymethylglutaryl-CoA synthase activity
Aspergillus nidulans FGSC A4, Gene Ontology annotations

Catalysis of the reaction: acetoacetyl-CoA + acetyl-CoA + H2O = (S)-3-hydroxy-3-methylglutaryl-CoA + CoA + H+.

Identifier: GO:0004421
Parent terms: is a acyltransferase activity, acyl groups converted into alkyl on transfer
Aspect: molecular function
Evidence codes: IBA biological aspect of ancestor; IEA electronic annotation

Genes annotated directly (1):
- erg13 (hydroxymethylglutaryl-CoA synthase): enables, IBA; IEA
